Relations of Homo sapiens MAN2A1 in MSigDB transcription factor motif sets, through Pathway Commons

MAN2A1 has its expression controlled by NF1.